Organism: Sus scrofa
Source: Gene Ontology annotations
Aspect: molecular function
Evidence codes: IBA biological aspect of ancestor; IEA electronic annotation

Genes annotated directly (5):
- CMKLR1: enables, IBA
- C5AR2: enables, IEA
- C5AR1: enables, IEA
- C3AR1: enables, IEA
- PTGDR2: enables, IBA

GO term: complement receptor activity
Combining with any component or product of the complement cascade and transmitting the signal from one side of the membrane to the other to initiate a change in cell activity.
Identifier: GO:0004875
Parent terms: is a transmembrane signaling receptor activity; is a immune receptor activity
Child terms with annotated genes: complement component C3a receptor activity (1); complement component C5a receptor activity (2)
